Organism: Mus musculus
Source: DIANA-TarBase v9 (part 2 of 3)

Targets supported by HITS-CLIP, RPF-Seq, continued:
Parp2, Parp4, Parp6, Pcif1, Pcnx4, Pdk2, Pgrmc1, Phc2, Phf12, Phlda3, Phldb1, Picalm, Pigm, Pigu, Pik3c2a, Pik3c2b, Pip4p2, Plekha3, Plekha8, Plin4, Plxnd1, Pnkp, Polr2d, Polr2j, Polr3f,
Pomp, Ppib, Ppic, Ppil2, Ppp6c, Ppp6r1, Ppwd1, Prdm4, Prkaa2, Prkci, Prpf6, Prr14l, Psmd11, Ptar1, Ptcd3, Ptdss1, Ptdss2, Pten, Ptpn3, Pura, Pwwp2a, R3hdm1, Rab18, Rab43, Rab5b,
Rab8b, Rabepk, Rack1, Raf1, Rai1, Rala, Ralbp1, Rbl2, Rbsn, Recql5, Rfk, Rgp1, Rhog, Rictor, Rmp64, Rnd3, Rnf111, Rnf114, Rnf115, Rnf13, Rnf138, Rnft1, Rngtt, Rora, Rpl7,
Rps21, Rsbn1, Sccpdh, Sec22b, Sec24d, Senp2, Skic3, Slc12a6, Slc25a17, Slc25a30, Slc31a1, Slc4a1ap, Slc4a7, Slc71a2, Smad1, Smad4, Smarcd1, Smndc1, Smyd4, Snai2, Snip1, Snrnp200, Snx1, Snx19, Socs5,
Sod1, Spata2, Speg, Srgap2, Srp19, Ssr1, St7l, Stam, Stam2, Strap, Stx17, Supv3l1, Synrg, Taf15, Taf4b, Tbck, Tbp, Tceal8, Tcf4, Tfcp2, Tgfbr1, Tgfbr3, Tia1, Tle5, Tm9sf3,
Tmeff1, Tmem106b, Tmem120b, Tmem186, Tmem243, Tmem50b, Tmem62, Tmem65, Tnks2, Tnrc6a, Tnrc6b, Tns3, Tob1, Tomm70a, Tpbg, Trak1, Trappc6b, Trib1, Trmt5, Trpm7, Ttll7, Tusc2, Uba2, Ube2j1, Unc50,
Uri1, Usp13, Usp22, Usp49, Utrn, Uxs1, Vav3, Vezf1, Vps29, Vps36, Vps37a, Vps39, Vps54, Wac, Wasl, Wdr45b, Wdr47, Wdr48, Wsb2, Xpo4, Yipf4, Yipf5, Yipf6, Zbtb39, Zbtb4,
Zbtb7b, Zc3h7b, Zcchc14, Zdhhc13, Zdhhc3, Zfhx3, Zfp148, Zfp157, Zfp280d, Zfp386, Zfp397, Zfp512, Zfp516, Zfp52, Zfp532, Zfp608, Zfp664, Zfp729a, Zfp780b, Zfx, Zkscan17, Zkscan3, Zmiz1, Zmynd11, Znfx1,
Zswim4

Targets supported by Luciferase Reporter Assay (1):
- Asph (aspartate-beta-hydroxylase)

Targets supported by RNA-Seq (962):
Arl9, Angpt2, Rtn2, Hoxb3, D630033O11Rik, Tasl2, Ctif, Shroom2, Npm2, Ccdc88c, Meox1, Actrt3, Ptprq, Catsperd, Kdr, Morc2b, Ttll3, Ccdc15, Slc1a7, Hmgn1, Hoxd10, Fcgr3, Fhod3, Gpr135, Zmym2,
Mcc, Mars2, Tas1r3, Gipc2, Wnt10b, Snrnp25, Dtnbp1, AI429214, Map1lc3b, Abcc6, Trim6, Rpain, Axin2, Lenep, Pi16, Serpinb9b, Sppl2b, Grpel2, Itga10, Fbxl13, Cetn3, Pttg1ip2, Sag, Actg1, Kbtbd6,
Soat1, Depp1, Cd274, Prkn, Abcb1a, Matn3, Epha1, Col10a1, Frg2f1, Phf11b, Psma4, Ccdc120, Slc23a3, Tamm41, Ubd, Tnfrsf25, Plekha4, Itgbl1, Zfp457, Nudt16, Rmdn1, 1700102P08Rik, Aasdhppt, Treml1, Rigi,
Cks2, Prl2c5, Rad50, Hfe, Ptgs2, Ripk3, Ppp1r42, Aipl1, Hoxd3, Gstp3, Slc27a3, Tbc1d7, Capns2, Fblim1, Tnfrsf11a, Rps27rt, Fmod, Npy5r, Ppp1r3f, Vsir, Cfap53, Adam1a, Mapda, Fam76a, Samd15,
Drc3, Slc25a41, Slamf9, Serpina3c, Iqck, Tmem102, Amh, 4930503E14Rik, Rps27a, Gna14, Thsd1, Cpne5, Rinl, Gstt3, Ipo11, Kcna7, Iba57, Cd69, Rspo2, Sdhaf4, Il18bp, Sync, Cd37, Itgb1bp2, Sipa1l2,
Tnfsf13b, Ints2, E230025N22Rik, Erp27, 1700009N14Rik, Zbed4, Unc13d, Nat14, Sorcs2, Chmp4c, Tmod4, Ypel4, Ip6k3, Slf1, Ccdc121, Pbp2, Negr1, Adora2b, Letm1, Gpr137c, Tmprss11b, Zmynd10, Cel, Setx, Pla2g4c,
Hsd17b1, Kcnk3, Zrsr1, Dnah17, Col27a1, Fkbp1b, Myoz2, Ccdc39, Ephb6, Ero1b, Eln, Rpgrip1l, Ifit3, Slc25a47, Slc25a40, Fcgbp, Ninl, Asgr2, Sptbn2, Ripor3, Tpt1, Tmem74, Slc19a3, Sycp2, Rnf144b,
Pla2g4b, Tvp23a, Nap1l2, Ptpn22, Zfp105, Star, Spmip6, Dqx1, Gdpd3, Tppp3, Coa7, Clec11a, Zc2hc1c, Ppargc1b, Drp2, Msantd1, Mxi1, Pabpc1l, Gdap1, Prkar2b, Cyth4, Chgb, Tas1r1, Elmo3, Ppm1n,
Ppfia4, Syt2, C1qtnf1, Rpl9, Magea8, Ntn4, Tex54, Nudt12, Angptl7, Slco1a6, Gipr, Krt7, Brdt, Apon, P2ry10b, Tulp1, Mmrn2, 4933411K16Rik, Slc60a2a, Prickle3, Lat2, Itpa, Trhr2, Kctd19, Vmn2r1,
4933405O20Rik, Mtmr12, Il18r1, Muc1, Kcnj15, Tfcp2l1, Zfp994, Irf4, Chrm4, Nfam1, Frg1, Hsbp1l1, Zfp560, Shpk, Adck5, Tmem230, Adam33, Pgc, Pdia3, Adam32, Tnfrsf26, Tspyl4, 4930590J08Rik, Mrgprd, Zdhhc14,
Ifitm10, Rcvrn, Ak8, Vwa7, Gli1, Nrbp2, Ap3s1, Prmt8, Cers3, Col6a4, Plp1, Msi1, Fsbp, Clstn3, Adgrf5, Kif27, Slit1, Hoxc9, Slfn8, Efcab5, Emcn, Ephx3, Adam4, Map3k15, Rps13,
Ctf1, Akap3, Gstcd, Mss51, Tmem91, Pnma5, Efcab6, Phf21b, Ccl11, Dcbld2, Gzmm, M1ap, Il20rb, Ahctf1, Klra4, 2010003K11Rik, Erich6, Cfap96, Myo5b, Slco1c1, H2-M5, Stmn2, Lamc3, Nat8f5, F7,
Mettl27, Cby1, Rps6, Cep290, Zmym6, Krtcap3, Rapgef3, Dnah10, Ppp1r1a, Synm, Top6bl, Zfp78, Dnajc8, Saxo4, Lztfl1, Clec2l, Rtl3, Tymp, Nme6, Zfp3, Bccip, Mapk10, Serpinb6b, Ephb1, Zfp385a,
Col5a1, Micu2, Cngb1, L3mbtl1, Stac2, Sectm1a, Pram1, Bpgm, Cfap157, Nat8f1, Cyp2j9, Egf, Ccng1, Mroh6, Cenatac, Rfx8, Slc9a9, Siglec1, Rpl27, Sycp1, Garin1a, Prss38, Col4a1, Grik1, Smc3,
Aqp2, Cadm2, Abcb9, Sh2d3c, Chrnb2, Mphosph6, Tnnc2, Cldn20, Syn3, Ldhal6b, Pabpc2, Aunip, Morn4, Fam20c, Npff, Gda, Nlrc5, Elfn1, Trappc2, Rasl2-9, Brd8dc, Pclaf, Esrrg, Fam167b, Evpl,
Cfap43, Nlrp4f, Trpv4, Peg12, Prss27, Lrriq3, Hes6, Trpc2, Pcm1, Telo2, Itgb3, Gon4l, Ctxn1, Ift140, Gcc2, Abca9, Serping1, Apol9b, Ccdc148, Tmem132b, Vasp, Tert, Dok3, Gpld1, Cox7a1,
Icosl, Pabpc6, Igfbp5, Adra2a, Cep89, Rdh1, Prss16, Zfp1005, Npepl1, Cpne8, Rif1, Rpia, Uxt, Fmo3, H2-T5, Avpr1a, Tprg1, Spx, Zfp960, Pde8a, Ubl5, Rac3, Bcl2l14, Nrcam, Lag3,
Wfdc17, Coa6, Rpl24, Pacrg, Exoc3l, Disp3, Acox2, H2-T27, Gipc3, Pip5kl1, Dennd6b, Hdc, Atg4c, Gucy1a2, A430033K04Rik, Ttll13, Camkk2, 4930503L19Rik, Zfp957, Pkp1, Leng9, Egr4, Trpv2, Rnf138rt1, Reep2,
Spint4, Tusc1, Rab25, Adss1, Pnp2, Cybrd1, Plpp6, Apol7a, Rnasel, Nrn1l, S100a1, Htra3, Gm5113, Mchr1, Klk11, Dpep2, Col8a2, Slc2a4, Zfp474, Ces1g, Zfp882, Zfp786, Epm2a, Gtf3c6, Septin1,
Capn9, Rnase6, Uroc1, Ascl3, Apoe, Tgfbr3l, Nr5a1, 1700109H08Rik, Fuz, Pdzd9, Togaram2, Wnt4, Man1a2, Ift70b, Zap70, Rnf151, Rsph3a, Klf1, Or8b53, Arhgef6, Nectin4, Echdc3, Pls1, Tmem38a, Notch1,
Ahsg, Rdh12, Pcdh17, Dnajb4, Aox4, Scn7a, Cnksr1, Frat2, Adcy10, Atpaf1, Insl3, Aloxe3, Aldh3b2, Otud4, Il12rb1, Ifrd2, Lct, Ptpn6, Itih5, Gm17455, Ddc, Ttc21a, Krt14, Sytl1, Rbm15,
Ube2v1, Agmo, Sp140, AA986860, Cetn2, Iqub, Tmem182, Slc24a1, Kcnab3, Hlf, Adgrv1, Nherf2, Tnnt3, Serpinb1b, Cep164, Scarf1, Mmel1, Rcan3, Slc15a3, Slc26a9, Morn2, Or10am5, Zfp566, Gm6034, Nmb,
Gpd1, Cib2, Isoc2b, Slc26a10, Rpl10a, Ttll9, Lrrc71, Rps29, Srd5a1, Efhc2, Dnaaf4, Pth2r, Ptpn5, Ccl6, Bcl6b, Psg17, Zfp213, Rad1, Ier5, Sh3tc2, Sap25, Lta, Serpinf2, Lat, Noxred1,
4930562C15Rik, Krt81, Sult6b1, Abhd6, Tnfrsf4, 2610318N02Rik, Aldh8a1, Amz1, Catsper2, Larp6, Thpo, Nkx3-2, Stk3, Meig1, Arxes2, P2rx5, Acsf2, Mafa, Phf8l, Gp5, Tmem167b, Glrp1, Igflr1, Sdhaf3, Stag3,
Plscr1l1, Ca11, Zfp808, Pnldc1, Cfp, Adh1, Rimbp3, Ptprb, Klhl41, Tubg1, Tecta, Slc10a6, Snx29, Marchf4, Cracr2b, Fmnl3, 1700066M21Rik, Cks1brt, Pdlim4, Npas4, Pwwp3b, Chek2, Crybb1, Aqp5, Psmb8,
Ifnz, Tasl, Ptger1, Proca1, Pcnx2, Fmo6, Opcml, Slc25a34, Fermt3, Myo5c, Gm3604, Xkrx, Btn1a1, Col6a6, Gm3558, Tinag, Tmem253, Hoxa6, Dnd1, Elf4, H2az1, Loxhd1, Rps7, Garin2, Fgd2,
Ttc38, Creb3l4, Dhrs9, Slc17a6, Dld, Aldh1a1, Cxxc1, Trap1a, Tcaf2, Numa1, Mkrn3, A530016L24Rik, Lgi4, Muc2, Aox3, Fam20a, Ttc32, Mcrip2, Vmn2r13, Duox2, Syne4, Itgb7, Ak7, Cptp, Sf3a1,
Ctdspl, Gkap1, Cetn1, Gca, Crygn, Prss41, Ifitm5, Itga2b, Inpp4b, Ccl5, Hal, Tafa1, Aldh16a1, Elfn2, Pate1, Il27ra, Rdh11, Odad1, Plekhb1, Pde6h, Hhipl2, Mturn, Prss22, Zfp995, Wnk4,
Eid2b, Calr, Aoc2, Adgrf2, Tbxa2r, Elmod3, Unc93b1, Grin3b, Sdc3, Rtl9, Gpt, Sh2d5, Zp3, Pwwp3a, Psma3, Fsd1l, Morn5, Ccng2, Lurap1, Tap1, Amt, Slc25a53, Kctd21, Palm3, Ca15,
Rnf43, Rpl5, Prkdc, Gcnt1, Rmi2, Stap2, Tgm4, Tcf15, Kif5a, St3gal6, Abcc2, Sart3, Rwdd2a, Zfp821, Arid3c, Rarres2, Rabl3, Rtn4rl1, Aldoart1, Vrk2, Cmpk2, Ddx4, Cpsf2, Ccl28, Arxes1,
Rep15, Il17rd, Jsrp1, Haus1, Myo1a, Tssk6, 2210408I21Rik, Cdkl1, Pierce2, Ssh3, Dnase1l2, Trpm6, L1cam, Foxq1, Jag2, Hhipl1, Gpsm3, Pgam2, Ror1, Oasl2, Vmn1r40, Prox2, H3c10, Txlng, Mtfp1,
Zfp382, Traf3ip3, Phex, Sms, Mmp13, Rdh9, Ppid, Ankrd2, Ppm1l, Phf11c, Fbxl8, Batf2, Sv2a, Sv2c, Nsun6, Apol8, Otoa, Hes7, Obscn, Armh1, Grk1, Rgs9bp, Ogfod3, Nckap1l, Acy3,
A630023A22Rik, Actl7b, Pate14, Pelp1, Wnt2, Bpifc, Eif3a, Gper1, H2bc6, Odf2l, Fam185a, Immp2l, Slamf8, Zfp296, Amigo3, Abcd2, Slfn3, Sdcbp2, Sstr4, Pip5k1b, Ube2h, Adgrl4, Nsun3, Gnal, C4bp,
Acrbp, Extl3, Yae1d1, Lrguk, Adcy5, Tfb1m, Mzf1, Pkp4, Aifm1, Acadm, Rps27, Arhgef33, Or4f61, Dbil5, Fxn, Mfsd2b, Arv1, Catspere2, Vps41, Ddn, Apod, Arl5c, Frmd4b, Klra17, Sft2d3,
Zfp654, H2ac11, Prr22, Rbmx2, Kcnu1, Angptl8, Arhgap45, Npc1l1, Ephx4, Uggt1, Naaladl1, Cebpzos, Ankrd46, Cxxc4, Hipk4, Capn11, Rtraf, Orai2, A430005L14Rik, Snrnp35, Hyal3, Gpr39, Slc26a11, Ckap4, Tex14,
Gpr75, Sft2d1, Cd46, Il1r2, Coa5, Tmem25, Abcc1, Hpdl, Mboat7, Tubb4a, Slc6a2, Pygm, Tmem169, Tas1r2, Dzank1, Fbxo48, Krt15, Zfp983, Abi3, Klhl1, Spag8, Apmap, Clec2d, Rsph3b, Necab3,
Dok2, Sh3bgr, Slc44a3, Pcnx3, Zfp185, Rtl5, Zfp14, Ccdc78, Spata9, Atr, Aqp7, Ranbp6, Pla2g3, Osgin1, Myo3b, Lnpk, Dusp8, Tm6sf2, Hpx, Plekhg6, Lbx2, Magea9, Tgfb2, Trappc12, Btf3l4,
Spmap1, Tbc1d32, Cspg5, H2ac21, Sncb, Uqcr11, Pdap1, Ntf5, Dync2i1, Crispld1, Lrrc73, Tmem59l, Rilp, L2hgdh, Bfsp2, Rab3b, Rhpn1, Prorsd1, Eda2r, Dnajb9, Rdh5, Dmrta2, Greb1l, Alpk3, Crisp2,
Spatc1l, Zfp13, Celsr3, Kcna4, Fam151b, Zglp1, Lman1l, Itgb8, Foxf1, Gart, Rassf6, Gxylt1

Targets supported by RNA-Seq, RPF-Seq (1861):
1600014C10Rik, 1700003E16Rik, 1700020L24Rik, 1700025G04Rik, 1700030J22Rik, 1700037C18Rik, 1700088E04Rik, 1810009A15Rik, 2200002D01Rik, 2310033P09Rik, 2810408A11Rik, 3300002I08Rik, 3830403N18Rik, 4930579G24Rik, 4931414P19Rik, 4933430I17Rik, 5730507C01Rik, 6430571L13Rik, 9030624G23Rik, 9930012K11Rik, Aaas, Aacs, Aatf, Abcb1b, Abcb6,
Abracl, Acaa1b, Acat2, Acat3, Acsbg1, Acsl3, Acsl4, Acta1, Acta2, Actb, Actc1, Actg2, Actl6a, Adam11, Adam12, Adam19, Adam5, Adamts14, Adamtsl4, Adarb1, Adat2, Adgra3, Adpgk, Aen, Agfg2,
Ago4, Agpat2, Aicda, Aif1l, Ajuba, Akr1c18, Alad, Alcam, Aldh1a7, Alg13, Alkbh6, Alox5ap, Alyref, Alyref2, Amigo1, Ammecr1, Ang2, Angel1, Angptl2, Angptl4, Ank1, Ankle1, Ankmy2, Ankrd26, Ankrd44,
Ankrd54, Ankrd9, Anln, Ano3, Anp32b, Anxa3, Ap1g2, Ap1s1, Ap2m1, Apcdd1, Aph1a, Aph1b, Api5, Aplf, Apln, Apobr, Apol10b, Apol6, Aqp1, Aqp11, Aqp3, Aqr, Arhgap10, Arhgap22, Arhgap28,
Arhgap31, Arhgap6, Arhgap9, Arhgdig, Arhgef39, Arhgef40, Arid3a, Arl15, Arl6ip1, Armcx4, Armcx6, Armh4, Arpc1a, Arrb1, Arrdc1, Asap2, Asb13, Asf1b, Aspm, Ass1, Atf7ip2, Atg4a, Atg9b, Atic, Atl1,
Atoh8, Atp1a1, Atp2c2, Atp5mc2, Atp6v0e2, Atp7b, Atp8a2, Atp8b3, Atpsckmt, Aven, Awat2, AY358078, B3galt4, B3gnt3, B3gnt5, B4galt5, Bahcc1, Banf1, Bank1, Bard1, Bbof1, Bbs4, Bcat1, Bcl2, Bcl2l12,
Bdkrb2, Bhlhb9, Bhlhe40, Bicd1, Bin3, Bmf, Bnc1, Bnip3, Bop1, Bora, Borcs7, Brca1, Brca2, Brinp1, Brip1, Brme1, Bscl2, Bub1b, C1rb, C2cd3, C330018D20Rik, C3ar1, Ca6, Cacna1i, Cacybp,
Cad, Calml3, Calr3, Camk1d, Camk2n2, Camkk1, Camkmt, Camp, Cand1, Carmil3, Cars2, Casp2, Casp3, Casp7, Casp8, Castor1, Catip, Catsperz, Cav2, Cbr2, Cbx6, Cc2d2a, Ccbe1, Ccdc112, Ccdc122,
Ccdc134, Ccdc138, Ccdc171, Ccdc18, Ccdc181, Ccdc184, Ccdc28a, Ccdc28b, Ccdc32, Ccdc62, Ccdc66, Ccdc74a, Ccdc77, Ccdc85b, Ccdc86, Ccdc89, Ccdc92, Cchcr1, Ccl17, Ccl2, Ccl7, Ccl9, Ccn2, Ccn3, Ccn5,
Ccna2, Ccnb1, Ccnb2, Ccnd1, Ccne1, Ccne2, Ccnf, Ccnh, Ccno, Ccr7, Cct6b, Cd200, Cd24a, Cd300lb, Cd320, Cd53, Cd68, Cd93, Cdan1, Cdc20, Cdc25b, Cdc25c, Cdc26, Cdc45, Cdc5l,
Cdca3, Cdca5, Cdca7, Cdca7l, Cdca8, Cdh19, Cdk2, Cdk20, Cdk5rap2, Cdkl5, Cdkn3, Cdnf, Cdrt4, Cdsn, Cdt1, Celsr1, Cemip, Cenpa, Cenpe, Cenpi, Cenpn, Cenpp, Cenpq, Cenps, Cenpu,
Cenpw, Cep126, Cep128, Cep152, Cep162, Cep19, Cep192, Cep295, Cep295nl, Cep43, Cep57, Cfap119, Cfap184, Cfap20dc, Cfap263, Cfap418, Cgas, Cgn, Cgref1, Chadl, Chaf1b, Chchd2l2, Chd1l, Chek1, Chic1,
Chst1, Chst2, Chst7, Chtf18, Chuk, Ciart, Cit, Ckap2, Ckap2l, Cklf, Cks1b, Clasrp, Clca3a1, Clcf1, Clcn5, Clcnka, Cldn34b1, Clec1a, Clmp, Clspn, Cltc, Clu, Cmss1, Cnn2, Cnot3,
Cnot9, Cntd1, Col17a1, Col24a1, Col4a4, Col5a3, Coprs, Cotl1, Cox19, Coxfa4l2, Cpap, Cplane2, Cpt1a, Cpxm1, Crabp2, Cracr2a, Creb3l1, Crebzf, Creld2, Crispld2, Crlf1, Cry1, Cryba4, Crybg3, Csf1,
Csf2rb, Csmd3, Csrp2, Cst6, Cth, Ctla2a, Ctla2b, Ctsf, Ctsw, Ctu2, Cwc27, Cwf19l2, Cx3cl1, Cxcl5, Cyb561d2, Cyp26c1, Cyp2u1, Cyp51, Cyren, Cytip, D430019H16Rik, Dars2, Dbr1, Dck, Dclre1b,
Dctpp1, Ddah1, Ddias, Ddit4, Ddx11, Ddx18, Ddx20, Ddx27, Ddx31, Ddx55, Ddx56, Def6, Defb41, Dek, Dennd5b, Denr, Depdc1a, Depdc1b, Depdc7, Dgcr8, Dgki, Dhcr7, Dhfr, Dhodh, Dhrs13,
Dhtkd1, Dhx15, Dhx29, Dhx33, Dhx37, Dido1, Diras2, Dkc1, Dlgap5, Dlx1, Dlx2, Dna2, Dnaaf19, Dnaaf2, Dnah7b, Dnai3, Dnai7, Dnajb6, Dnajc11, Dnajc2, Dnajc5, Dnajc9, Dnmt3l, Dnph1, Dock4,
Dock8, Dpf1, Dph2, Dph7, Dpyd, Dpysl3, Draxin, Dscc1, Dtl, Dtymk, Duox1, Duoxa1, Dusp15, Dusp23, Dusp4, Dusp6, Dusp9, Dut, Dzip3, E2f1, E2f2, E2f7, Eapp, Ebna1bp2, Ebpl,
Echdc1, Ecm1, Ecm2, Eef1akmt3, Eepd1, Efcab11, Efna4, Egfl7, Egln1, Egln3, Ehbp1l1, Ehhadh, Eif2ak2, Eif2b2, Eif2s1, Eif4ebp3, Eif6, Elac2, Elovl4, Emc9, Eme1, Emg1, Emid1, Eml6, Emp1,
Engase, Enkd1, Enkur, Eno1b, Enpp1, Enthd1, Entpd4, Entpd6, Eny2, Eogt, Epb41l5, Epha7, Epop, Epsti1, Erap1, Erc2, Ercc6l, Ereg, Eri1, Erich2, Esco2, Espl1, Esx1, Etnk1, Etv1,
Etv2, Etv5, Exo1, Exo5, Exoc3l4, Exosc2, Exosc7, Exosc8, F8, Faah, Fabp5, Faim2, Fam110c, Fam131b, Fam133b, Fam162a, Fam171b, Fam221a, Fam72a, Fam98a, Fan1, Fanca, Fancd2, Fancf, Fancl,
Fancm, Fap, Fars2, Fas, Fastkd3, Fastkd5, Fbl, Fbxo32, Fbxo47, Fbxo5, Fdft1, Fgd3, Fgd6, Fgf10, Fhl3, Fhl4, Fkbp4, Fli1, Flt1, Flvcr1, Fmo5, Fndc10, Fosb, Fosl1, Foxc2,
Foxm1, Foxp2, Foxs1, Fra10ac1, Fry, Fsaf1, Fsip1, Ftsj3, Fus, Fv1, Fxyd1, Fyb1, G3bp1, G6pd2, Gabre, Galc, Galnt12, Ganc, Gap43, Gar1, Garem2, Garin5a, Gas2l3, Gask1a, Gatd1,
Gbp2b, Gch1, Gcnt4, Gcsh, Gdap1l1, Gdf5, Gemin5, Gemin6, Gemin8, Gen1, Gfra1, Ggct, Ggt7, Gimap6, Gimap9, Gins1, Gins2, Gins3, Gins4, Gjb3, Gjb4, Gk2, Gldc, Glis1, Glrb,
Glrx, Glrx5, Gls2, Glt8d2, Gm42688, Gm45713, Gm5150, Gmnn, Gmpr, Gnat2, Gnb4, Gng11, Gng2, Gng8, Gnl3, Gnptab, Golm2, Gon7, Gpank1, Gpat4, Gpatch1, Gpn1, Gpr149, Gpr157, Gpr176,
Gpr63, Gpr88, Gprasp2, Gprc5a, Grem2, Grhl1, Gria3, Gria4, Grin2d, Gsap, Gsdmd, Gsto1, Gtpbp10, Gtse1, Guca1a, Gykl1, Gys1, H1f1, H1f5, H2-Q2, H2-T24, H2-T3, H2ac1, H2ac10, H2ac13,
H2ac15, H2ac20, H2ac25, H2ac4, H2ac6, H2ac7, H2ac8, H2ax, H2bc1, H2bc11, H2bc12, H2bc13, H2bc21, H2bc4, H2bc7, H2bc8, H3c2, H3c3, H3c6, H3c7, H3c8, H4c11, H4c12, H4c14, H4c16,
H4c2, H4c3, H4c4, H4c6, Hacd3, Has1, Has2, Haspin, Haus3, Haus4, Haus5, Haus6, Haus7, Haus8, Hbegf, Hck, Hdgfl3, Hdx, Heatr1, Hells, Helq, Hes1, Hgh1, Hhat, Higd1a,
Hinfp, Hip1r, Hirip3, Hivep3, Hjurp, Hk2, Hlx, Hmcn1, Hmgb2, Hmgcr, Hmgn5, Hmmr, Hmox1, Hnrnpc, Hnrnpd, Hnrnpdl, Hnrnpm, Hnrnpu, Hoatz, Hoga1, Hook1, Hoxa3, Hoxa4, Hoxa5, Hoxb9,
Hoxc5, Hp, Hprt1, Hrob, Hs2st1, Hsd11b1, Hsd17b12, Hsd17b7, Hsf2bp, Hsp90b1, Hspa1l, Hspb6, Hspb7, Hspd1, Hspe1, Hus1, Hyls1, Hyou1, Ica1, Id1, Id2, Id4, Idi1, Ier2, Ier5l,
Ifi211, Ifi44, Ifit1, Ifnar1, Ift38, Ift56, Ift74, Igfbp7, Il15, Il16, Il17d, Il18rap, Il1rl1, Il3ra, Il4ra, Il6, Ilf2, Impa1, Ina, Inafm1, Inava, Incenp, Inka1, Inka2, Inpp5d,
Ints7, Iqce, Iqcg, Iqgap3, Irag1, Isy1, Itfg2, Itga1, Itga2, Itga8, Itgae, Itih2, Itih4, Itpka, Itpripl2, Jade2, Jag1, Jmjd6, Jpt2, Kbtbd3, Kcnab1, Kcnd1, Kcne4, Kcnh2, Kcnk10,
Kctd14, Kctd7, Kdm8, Khdrbs1, Khsrp, Kif11, Kif13b, Kif15, Kif18a, Kif18b, Kif20b, Kif22, Kif23, Kif24, Kif26b, Kif2c, Kif4, Kifc1, Kifc5b, Klf11, Klhdc8a, Klhl10, Klhl21, Klhl23, Klhl29,
Klhl38, Klhl42, Klk10, Klrg2, Knl1, Knstrn, Kntc1, Kpnb1, Krt10, Krt23, Kti12, L3mbtl2, L3mbtl3, Lacc1, Lamtor1, Lamtor3, Lancl3, Larp7, Las1l, Layn, Lbr, Ldlr, Lfng, Lgr4, Lgr6,
Lhfpl2, Lhpp, Lhx8, Lig1, Lims2, Lin28b, Lin52, Lipg, Lmcd1, Lmln, Lmod1, Lpar4, Lpcat1, Lpin1, Lpxn, Lrch1, Lrr1, Lrrc15, Lrrc24, Lrrc32, Lrrc40, Lrrc42, Lrrc61, Lrrc8e, Lrrn3,
Lrrtm2, Lsm11, Lsm12, Lsm3, Lsm4, Lsm5, Lsm6, Lsm7, Lsm8, Lss, Ltv1, Lurap1l, Lyar, Lyrm7, Lyset, Mab21l1, Mab21l2, Macir, Mad1l1, Mafb, Mak16, Mamstr, Man1a, Map2k3, Map3k5,
Map4k1, Map6d1, Map7d3, Map9, Mapk11, Mapk4, Marchf10, Marchf3, Marcksl1, Mast3, Mastl, Mat1a, Matcap2, Mbd4, Mblac1, Mblac2, Mcam, Mcm2, Mcm3, Mcm4, Mcm5, Mcm7, Mcm9, Mdfi, Me2,
Med11, Med18, Med4, Megf10, Melk, Metrn, Mettl16, Mettl25, Mfsd2a, Mfsd6, Mgarp, Mgat2, Mgp, Mical2, Micall2, Mis18a, Mis18bp1, Mlec, Mlh1, Mllt11, Mmab, Mmp17, Mmp3, Mmp8, Mms22l,
Mnd1, Mns1, Mob3a, Mob3b, Mok, Mphosph10, Mplkipl1, Mpz, Mreg, Mrpl18, Mrpl41, Mrpl48, Mrpl51, Mrps27, Msantd2, Msantd7, Msh2, Msh3, Msmo1, Msn, Msra, Msrb2, Msrb3, Mst1r, Mt2,
Mtcp1, Mterf1a, Mterf1b, Mterf2, Mtfr2, Mthfd1, Mthfd1l, Mthfs, Mtmr2, Mtmr4, Mtpn, Mtr, Mtrfr, Mtx3, Muc13, Mutyh, Mvd, Mvk, Mxd3, Mybbp1a, Mybl1, Mybl2, Mycn, Myh11, Myh9,
Myl3, Myl4, Myl6b, Myl9, Mylk, Mylk2, Myzap, Naa16, Naa40, Nacad, Nampt, Nanos1, Nans, Napepld, Nat10, Nav3, Nbl1, Ncapd2, Ncapg, Ncapg2, Ncaph, Ncbp2, Ncf4, Ncln, Ncs1,
Ndc1, Ndc80, Ndrg1, Ndst2, Ndufaf2, Ndufaf8, Ndufb4, Nectin1, Neil3, Nek2, Nemp2, Neurl1b, Nfatc2ip, Nfkb1, Nfkbie, Ngef, Nhp2, Nhsl2, Niban1, Nifk, Nim1k, Nipal1, Nkapl, Nkx2-5, Nle1,
Nlrp1b, Nlrp4e, Nme1, Nme7, Noc3l, Noc4l, Noct, Nod1, Nol10, Nolc1, Nomo1, Nop16, Nop56, Nopchap1, Nos3, Notch4, Noxo1, Npm3, Nppb, Npr1, Npr3, Npy1r, Nqo1, Nr1d1, Nr1h5,
Nrbf2, Nrp1, Nsa2, Nscme3l, Nsl1, Nsun5, Nubp1, Nucleolin, Nudcd1, Nudt13, Nudt18, Nuf2, Nup133, Nup155, Nup205, Nup210l, Nup35, Nup43, Nup85, Nup93, Nvl, Nxph3, Nxph4, Nxt1, Nynrin,
Oaf, Oard1, Obi1, Ociad2, Odc1, Ogn, Oip5, Oit3, Olr1, Orai1, Orc1, Orc6, Ormdl1, Ormdl3, Osbp2, Osbpl6, Ostn, Otud6b, P2rx6, P2ry2, P3h2, P4ha1, P4ha3, Pa2g4, Pag1,
Pak1, Palb2, Pals2, Pank1, Papolb, Pard6b, Parp9, Parpbp, Parvb, Pask, Pax3, Pbk, Pbld2, Pbx4, Pcdhb11, Pcdhb12, Pcdhb2, Pcdhb8, Pcgf6, Pcna, Pctp, Pcyox1l, Pcyt2, Pdcd10, Pdcd11,
Pdcd4, Pde6d, Pde7a, Pde7b, Pdha2, Pdk4, Pdpn, Pdrg1, Pdss1, Pdxk, Per2, Per3, Pet117, Pfas, Pfkfb1, Pgd, Pgf, Pgk1, Pgm1, Pgp, Phb1, Phf11d, Phf5a, Phgdh, Pi15,
Pi4k2b, Pign, Pigv, Pih1d2, Pik3cb, Pik3r5, Pimreg, Pinx1, Pithd1, Pitpna, Pkmyt1, Pkn3, Pkp2, Pla1a, Pla2g7, Plac8, Plag1, Plau, Plaur, Plcd3, Plcxd2, Plekho2, Plk1, Plk4, Plod3,
Plpp7, Plscr1, Plscr2, Plxna4, Plxnc1, Pmaip1, Pmel, Pmepa1, Pmf1, Pml, Pmm2, Pms1, Pms2, Pmvk, Pnn, Pnpo, Poc1a, Pofut4, Pola1, Pola2, Pold1, Pold3, Pold4, Pole, Pole2,
Pole3, Polh, Poln, Polq, Polr1a, Polr1b, Polr1g, Polr2c, Polr2h, Polr3g, Pom121, Pop1, Pop5, Ppan, Ppargc1a, Ppbp, Ppcdc, Ppfia3, Pphln1-ps1, Ppil1, Ppil4, Ppil6, Ppm1g, Ppm1k, Ppp1r13b,
Ppp1r13l, Ppp1r2, Ppp1r3b, Ppp1r3c, Ppp1r3d, Ppp1r8, Pprc1, Pradc1, Prag1, Prc1, Prg2, Prickle4, Prim1, Prim2, Prkar2a, Prkca, Prkg2, Prob1, Prokr1, Prpf31, Prpf38b, Prpf4, Prr11, Prr7, Prss23,
Prss56, Psip1, Psma5, Psmb9, Psmc5, Psmd7, Psmg1, Pspc1, Psrc1, Ptch2, Ptchd4, Ptges3l, Ptma, Ptms, Ptpdc1, Ptpre, Ptrhd1, Pts, Ptx3, Pusl1, Pwp2, Pxmp2, Pygo2, Pyroxd2, Qtrt2,
Rab11b, Rab11fip1, Rab20, Rab24, Rab32, Rab39b, Rab3c, Rab42, Rad51, Rad51ap1, Rad9a, Raet1d, Ramp3, Ranbp1, Rap1a, Rapgef6, Rasa1, Rasl11b, Rassf9, Rbis, Rbl1, Rbm14, Rbm19, Rbm25, Rbm3,
Rbm34, Rbm7, Rbmxl1, Rcl1, Rcn1, Rdh10, Recql4, Reep4, Rel, Relb, Relt, Renbp, Rev1, Rfc3, Rfc4, Rfc5, Rffl, Rfwd3, Rgl3, Rgs16, Rgs17, Rgs2, Rgs20, Rgs5, Rhbdl1,
Rhd, Rhoj, Ribc1, Rilpl2, Rimoc1, Rmdn2, Rmi1, Rmnd1, Rnaseh2c, Rnf149, Rnf168, Rnf170, Rnf24, Rnf32, Rnmt, Rpa2, Rpap3, Rpf2, Rpl10, Rpl11, Rpl12, Rpl14, Rpl18a, Rpl22l1, Rpl23,
Rpl23a, Rpl35, Rpl36a, Rpl39, Rpp25l, Rpp30, Rps12, Rps16, Rps17, Rps18, Rps19bp1, Rps25, Rps3a1, Rps4x, Rps6ka5, Rps8, Rpusd3, Rrad, Rragd, Rrm1, Rrm2, Rrp12, Rrp15, Rrp1b, Rrp9,
Rrs1, Rsf1, Rslcan18, Rsph4a, Rspo3, Rsrp1, Rtl1, Rtl8c, Rtn4ip1, Rttn, Rubcnl, Ruvbl1, Rwdd2b, Ryr1, S100a3, S100a7a, S100a8, Sack1d, Sae1, Samd14, Sap30, Sapcd1, Sapcd2, Sarm1, Sat2,
Saxo2, Scd2, Scd3, Scd4, Scg5, Scn1b, Sdad1, Sdc1, Sdc4, Sdccag8, Sec11c, Seh1l, Selenok, Selp, Sema3c, Senp1, Sephs2, Septin10, Septin12, Serp1, Serp2, Serpina3g, Serpina3i, Serpina3j, Serpina9

microRNA: mmu-miR-1a-3p
